# Leber congenital amaurosis 5

Organism: Mus musculus
Source: Rat Genome Database disease ontology annotations
Evidence codes: IAGP association of genotype and phenotype; ISO sequence orthology

A Leber congenital amaurosis that is characterized by severe visual dysfunction, nystagmus, the oculodigital sign, and a normal fundus with onset in infancy and has material basis in mutation in the LCA5 gene on chromosome 6q14.1.

Genes annotated directly (2):
- Lca5 (Leber congenital amaurosis 5 (human)): IAGP from MouseDO; ISO from CTD; ISO from OMIM; 1 more
- Pou1f1 (POU domain, class 1, transcription factor 1): ISO from ClinVar PMID:25741868

Identifier: DOID:0110215
Synonyms: LCA5; LCA5-related condition; LCA5-related disorders; LCA5-related retinopathy; Leber congenital amaurosis, type 5
Parent terms: is a autosomal recessive disease; is a Leber congenital amaurosis
